# KRT1-related nonepidermolytic palmoplantar keratoderma

Organism: Homo sapiens
Source: Alliance of Genome Resources disease annotations
Evidence codes: IAGP association of genotype and phenotype

A nonepidermolytic palmoplantar keratoderma that has material basis in heterozygous mutation in the KRT1 gene on chromosome 12q13.13.

Associated genes (1):
- KRT1 (keratin 1): implicated, IAGP

Identifier: DOID:0070550
Synonyms: KRT1-related NEPPK
Parent terms: is a nonepidermolytic palmoplantar keratoderma
